Organism: Homo sapiens
Source: Harmonizome dataset GeneSigDB Published Gene Signatures
Set type: PubMedID
Association: gene-PubMedID associations by PubMedID of publication reporting gene signature
Measurement: association by data aggregation

Genes (73):
IRF4, ALK, SFN, CA12, NCOR2, HPGD, RARG, SETDB1, CMKLR1, CETN2, LTB, TIMP1, ORC1, TAOK3, PER1, TRIB2, JUP, AP2M1, RCOR1, TACSTD2, CACNA1C, ITGAX, SERPINE1, IGHMBP2, RAC3,
ADARB1, CCHCR1, ATG14, ARNT, CNOT9, HAX1, SLC30A3, POU6F1, PDHB, AGTR1, TTLL1, ADNP, UPK1B, CRYBA4, PPP2R5E, DRD1, MAPK8, CYB5R3, TXNIP, BZW1, TEAD3, SGTA, MRPL23, EFNA1, SLC25A14,
PAFAH1B2, TPST1, WIF1, RPS3A, GPER1, ETHE1, ADAM12, SMAD7, SLC16A5, TCF20, PNN, MPZ, PTOV1, SETBP1, ACTG1, NDUFS2, RBM8A, MKNK2, PTK2, TNP1, CDV3, SLC4A3, LRRFIP1

Gene set: 15604209-Table2c
Study: PMID:15604209
Link: http://genesigdb.org/genesigdb/signaturedetail.jsp?signatureId=15604209-Table2c
